microRNA set: ALG13
Species: Homo sapiens
Database: miEAA, NPInter precursor

microRNAs (5):
- hsa-mir-222
- hsa-mir-24-1
- hsa-mir-6807
- hsa-mir-98
- hsa-mir-29c
